Organism: Homo sapiens
Source: Human Phenotype Ontology gene annotations

Genes with this phenotype in their diseases (12):
- AEBP1 (AE binding protein 1): Ehlers-Danlos syndrome, classic-like, 2 (OMIM:618000, 1/1)
- AFF4 (ALF transcription elongation factor 4): Cognitive impairment-coarse facies-heart defects-obesity-pulmonary involvement-short stature-skeletal dysplasia syndrome (ORPHA:444077, occasional); cognitive impairment - coarse facies - heart defects - obesity - pulmonary involvement - short stature - skeletal dysplasia syndrome (OMIM:616368, 1/3)
- ASH1L (ASH1 like histone lysine methyltransferase): intellectual developmental disorder, autosomal dominant 52 (OMIM:617796, 1/1)
- ASXL2 (ASXL transcriptional regulator 2): Shashi-Pena syndrome (OMIM:617190, 1/6)
- CDH11 (cadherin 11): Elsahy-Waters syndrome (OMIM:211380, 1/2)
- DKK1 (dickkopf Wnt signaling pathway inhibitor 1): Arnold-Chiari malformation type I (ORPHA:268882, frequent)
- FLNA (filamin A): frontometaphyseal dysplasia 1 (OMIM:305620, 3/9)
- GDF3 (growth differentiation factor 3): Isolated Klippel-Feil syndrome (ORPHA:2345, very frequent)
- GDF6 (growth differentiation factor 6): Klippel-Feil syndrome 1, autosomal dominant (OMIM:118100, very frequent); Isolated Klippel-Feil syndrome (ORPHA:2345, very frequent)
- MEOX1 (mesenchyme homeobox 1): Isolated Klippel-Feil syndrome (ORPHA:2345, very frequent); Klippel-Feil syndrome 2, autosomal recessive (OMIM:214300)
- MYO18B (myosin XVIIIB): Klippel-Feil anomaly-myopathy-facial dysmorphism syndrome (OMIM:616549, 2/2)
- TBX5 (T-box transcription factor 5): Holt-Oram syndrome (OMIM:142900, 1/1)

Phenotype: Cervical C2/C3 vertebral fusion
Fusion of cervical vertebrae at C2 and C3, caused by a failure in the normal segmentation or division of the cervical vertebrae during the early weeks of fetal development, leading to a short neck with a low hairline at the back of the head, and restricted mobility of the upper spine.
Identifier: HP:0004602
Synonyms: Fusion of cervical vertebrae c2-3; Klippel-Feil anomaly; Klippel-Feil syndrome
Parent terms: is a Fused cervical vertebrae
